microRNA set: GO0009653 anatomical structure morphogenesis
Species: Mus musculus
Database: miEAA, miRWalk GO mature

microRNAs (10):
mmu-miR-218-5p mmu-miR-149-5p mmu-miR-223-3p mmu-miR-30e-5p mmu-miR-15a-5p mmu-miR-495-3p mmu-miR-219a-5p mmu-miR-340-5p mmu-miR-362-5p mmu-miR-124-3p
